Gene set: Glycolysis and gluconeogenesis
Species: Homo sapiens
Database: Enrichr library BioPlanet 2019
Set type: genes taking part in a curated pathway
Resource: https://tripod.nih.gov/bioplanet/

Genes (75):
PFKL, PCK2, PGAM2, ALDH1A3, SLC2A1, SLC2A4, ALDH1B1, LDHAL6B, PDHA2, LDHA, FBP1, DLAT, ADH1A, ALDH3B1, ADH4, ADPGK, PKLR, DLD, PFKP, ADH7, LDHAL6A, PGM2, PDHA1, HK3, AKR1A1,
MDH1, ALDH3A2, HK1, PGK2, GOT1, PGAM4, GPI, ENO3, ADH1C, PDHB, FBP2, ALDOB, GOT2, ADH6, ALDH7A1, ALDH3B2, PCK1, PC, PDHX, HK2, TPI1, BPGM, ADH5, PFKM, G6PC1,
ALDH9A1, ACSS2, SLC2A2, ADH1B, ALDH2, GALM, GCK, MDH2, PGM1, PGAM1, ALDOA, GAPDHS, LDHC, ALDOC, PKM, ACSS1, SLC2A3, ENO1, SLC2A5, GAPDH, G6PC2, ENO2, LDHB, ALDH3A1, PGK1
